Organism: Homo sapiens
Source: miEAA, NPInter mature

microRNAs (5):
- hsa-miR-370-3p
- hsa-miR-665
- hsa-miR-6893-3p
- hsa-miR-758-3p
- hsa-miR-874-3p

microRNA set: NONHSAG019118
